Phenotype: sphingomyelinosis
Species: Mus musculus
Database: Mouse Genome Informatics, Mammalian Phenotype annotations of single-gene genotypes
Description: the abnormal accumulation of sphingomyelin in the plasma membrane of cells of the nervous tissue, liver and spleen, usually due to sphingomyelinase deficiency
Identifier: MP:0009589
Synonyms: sphingolipidosis; sphingolipodystrophy; sphingomyelin lipidosis
Parent terms: is a abnormal plasma membrane sphingolipid content; is a abnormal sphingomyelin level

Genes whose perturbation gives this phenotype (2):
- fm (foam cell reticulosis): fm/fm PMID:4306614
- Npc1 (NPC intracellular cholesterol transporter 1): Npc1<nmf164>/Npc1<nmf164> PMID:22048958; Npc1<spm>/Npc1<spm> PMID:6315811; Npc1<tm1.1Dso>/Npc1<tm1.1Dso> PMID:26019327
